Organism: Homo sapiens
Source: Alliance of Genome Resources disease annotations
Evidence codes: IAGP association of genotype and phenotype

Associated genes (1):
- TRMU (tRNA mitochondrial 2-thiouridylase): implicated, IAGP

Disease: transient infantile liver failure
A liver disease that is characterized by elevated liver enzymes, jaundice, vomiting, coagulopathy, and hyperbilirubinemia, and the presence of increased serum lactate and that has material basis in homozygous or compound heterozygous mutation in the TRMU gene, which is involved in mitochondrial protein translation, on chromosome 22q13.
Identifier: DOID:0080778
Synonyms: ACUTE INFANTILE LIVER FAILURE DUE TO SYNTHESIS DEFECT OF MTDNA-ENCODED PROTEINS; LFIT
Parent terms: is a autosomal recessive disease; is a Acute Liver Failure
